Organism: Mus musculus
Source: Enrichr library MGI Mammalian Phenotype Level 4 2024
Set type: genes associated with a phenotype
Resource: http://www.informatics.jax.org/

Genes (66):
Akap1, Atm, Brwd1, Ccnb1ip1, Ccnb3, Cdc20, Cdc25b, Cks2, Cpeb1, Dicer1, Dmc1, Fbxo43, Figla, Fmr1, Gja4, Gpr3, Hormad1, Hormad2, Hsf1, Hsf2bp, Lfng, Lmna, Lsm14b, Mei1, Meikin,
Meiosin, Mlh1, Mlh3, Atr, Mos, MORC2, Msh4, Msh5, Nos3, Nppc, Npr2, Pde3a, PRDM7, Rad21, Rad21l, Rad51c, Rec114, Rec8, Rspo1, Scarb1, SGO2, Smc1b, Spata22, Spdya, Spo11,
Stra8, Sun1, Syce2, Syce3, Sycp2, Sycp3, Terb1, Tet1, Tex12, Trip13, Ubb, Vrk1, Ythdc2, Zar1, Zcchc8, Zcwpw1

Set: Abnormal Female Meiosis MP:0005168
